Organism: Rattus norvegicus
Source: Gene Ontology annotations
Aspect: cellular component
Evidence codes: ISO sequence orthology; ISS sequence or structural similarity

Genes annotated directly (3):
- Dusp3 (dual specificity phosphatase 3): is active in, ISO
- Spaca9 (sperm acrosome associated 9): is active in, ISS; ISO
- Tssk6 (testis-specific serine kinase 6): is active in, ISO

Further genes annotated to more specific terms (46):
Spmip11, Enkur, Tektip1, Efcab6, Cfap53, Spmip5, Spmip9, Dusp21, Tekt1, Spmip8, Tektl1, Saxo4, Cfap210, Nme7, Cfap107, Efhb, Cimip2b, Cfap90, Spmip10, Mns1, Cimip2c, Pierce2, Efhc1, Tekt5, Pierce1,
Cfap141, Ribc1, Cfap144, Cfap126, Ribc2, Tekt2, Cfap95, Tekt3, Cimip2a, Cfap161, Cfap20, Pacrg, Cfap68, Cfap45, Cfap276, Efhc2, Spmip6, Cfap52, Tekt4, Cfap77, Spag8

GO term: axonemal microtubule doublet inner sheath
A structural network of microtubule inner proteins (MIPs) located inside the lumens of the A and B tubules of the axonemal microtuble doublet that helps stabilize the doublet microtubule.
Identifier: GO:0160110
Parent terms: is a cellular anatomical structure; part of axonemal doublet microtubule
Child terms with annotated genes: axonemal A tubule inner sheath (33); axonemal B tubule inner sheath (13)
